Gene list: facial
Species: Homo sapiens
Database: Harmonizome dataset GeneRIF Biological Term Annotations
Set type: biological term
Association: gene-biological term associations from literature-supported statements describing functions of genes
Measurement: association by literature curation

Genes (86):
- ABCC9 (ATP binding cassette subfamily C member 9)
- ACTN3 (actinin alpha 3)
- ADCY5 (adenylate cyclase 5)
- ADNP (activity dependent neuroprotector homeobox)
- ALDH2 (aldehyde dehydrogenase 2 family member)
- ALX1 (ALX homeobox 1)
- ALX3 (ALX homeobox 3)
- ATM (ATM serine/threonine kinase)
- ATXN1 (ataxin 1)
- C1QA (complement C1q A chain)
- CACNA1C (calcium voltage-gated channel subunit alpha1 C)
- CCND1 (cyclin D1)
- CHD7 (chromodomain helicase DNA binding protein 7)
- CHD8 (chromodomain helicase DNA binding protein 8)
- CHST3 (carbohydrate sulfotransferase 3)
- COMT (catechol-O-methyltransferase)
- CREB1 (cAMP responsive element binding protein 1)
- CTDP1 (CTD phosphatase 1)
- CYP26C1 (cytochrome P450 family 26 subfamily C member 1)
- DDB2 (damage specific DNA binding protein 2)
- DNMT3B (DNA methyltransferase 3 beta)
- EP300 (EP300 lysine acetyltransferase)
- FBN1 (fibrillin 1)
- FGF8 (fibroblast growth factor 8)
- FGFR1 (fibroblast growth factor receptor 1)
- FGFR2 (fibroblast growth factor receptor 2)
- FGFR3 (fibroblast growth factor receptor 3)
- FOXC1 (forkhead box C1)
- GDNF (glial cell derived neurotrophic factor)
- GLI2 (GLI family zinc finger 2)
- GSTP1 (glutathione S-transferase pi 1)
- GTF2IRD1 (GTF2I repeat domain containing 1)
- HDAC4 (histone deacetylase 4)
- HOXA1 (homeobox A1)
- HOXB1 (homeobox B1)
- IL11 (interleukin 11)
- IL1A (interleukin 1 alpha)
- IL6 (interleukin 6)
- IRF6 (interferon regulatory factor 6)
- JARID2 (jumonji and AT-rich interaction domain containing 2)
- LARP7 (La ribonucleoprotein 7, transcriptional regulator)
- MAOB (monoamine oxidase B)
- MAP2K2 (mitogen-activated protein kinase kinase 2)
- MASP1 (MBL associated serine protease 1)
- MBD5 (methyl-CpG binding domain protein 5)
- MC1R (melanocortin 1 receptor)
- MECP2 (methyl-CpG binding protein 2)
- MET (MET proto-oncogene, receptor tyrosine kinase)
- MMP2 (matrix metallopeptidase 2)
- MMP9 (matrix metallopeptidase 9)
- MTM1 (myotubularin 1)
- NALCN (sodium leak channel, non-selective)
- NF1 (neurofibromin 1)
- NF2 (NF2, moesin-ezrin-radixin like (MERLIN) tumor suppressor)
- NHS (NHS actin remodeling regulator)
- OXTR (oxytocin receptor)
- PCLO (piccolo presynaptic cytomatrix protein)
- PIK3CA (phosphatidylinositol-4,5-bisphosphate 3-kinase catalytic subunit alpha)
- PINK1 (PTEN induced kinase 1)
- POC1A (POC1 centriolar protein A)
- POLG (DNA polymerase gamma, catalytic subunit)
- RPS6KA3 (ribosomal protein S6 kinase A3)
- RYR1 (ryanodine receptor 1)
- SERPINA6 (serpin family A member 6)
- SIX3 (SIX homeobox 3)
- SLC2A10 (solute carrier family 2 member 10)
- SLC6A4 (solute carrier family 6 member 4)
- SOD1 (superoxide dismutase 1)
- SPECC1L (sperm antigen with calponin homology and coiled-coil domains 1 like)
- SPRY2 (sprouty RTK signaling antagonist 2)
- SRF (serum response factor)
- STAG2 (STAG2 cohesin complex component)
- TGFBR1 (transforming growth factor beta receptor 1)
- TGIF1 (TGFB induced factor homeobox 1)
- TNF (tumor necrosis factor)
- TNNI2 (troponin I2, fast skeletal type)
- TPH2 (tryptophan hydroxylase 2)
- TRAPPC9 (trafficking protein particle complex subunit 9)
- TSC2 (TSC complex subunit 2)
- TWIST1 (twist family bHLH transcription factor 1)
- TWIST2 (twist family bHLH transcription factor 2)
- VAMP7 (vesicle associated membrane protein 7)
- WNT10A (Wnt family member 10A)
- XIAP (X-linked inhibitor of apoptosis)
- ZBTB24 (zinc finger and BTB domain containing 24)
- ZEB2 (zinc finger E-box binding homeobox 2)
